Organism: Mus musculus
Source: Alliance of Genome Resources disease annotations
Evidence codes: IEA electronic annotation

Associated genes (1):
- Inha (inhibin alpha): marker via orthology, IEA based on INHA (Hsa)

Disease: Sertoli-Leydig cell tumor
A sex cord-gonadal stromal tumor characterized by variable proportions of Sertoli cells, Leydig cells, primitive gonadal stroma and/or heterologous elements located in the ovaries and testicles.
Identifier: DOID:2997
Synonyms: androblastoma; Androblastomas; Arrhenoblastoma; Sertoli-Leydig cell tumors
Parent terms: is a sex cord-gonadal stromal tumor
